ClinVar Gene-Phenotype Associations
Organism: Homo sapiens
Source: Harmonizome
SNP-phenotype associations curated by ClinVar users from various sources

## X-linked hydrocephalus syndrome
Genes: L1CAM

## Spondyloperipheral dysplasia
Genes: COL2A1

## Myoclonus, familial cortical
Genes: NOL3

## Kowarski syndrome
Genes: GH1

## Succinyl-CoA acetoacetate transferase deficiency
Succinyl-CoA:3-ketoacid CoA transferase deficiency (SCOTD) is a defect in ketone body utilization characterized by severe, potentially fatal intermittent episodes of ketoacidosis. (Orphanet Rare Disease Ontology, Orphanet_832)
Genes: OXCT1

## Neurofibromatosis, type 2
Genes: NF2

## Glycogen storage disease IXa2
Genes: PHKA2

## Macrocephaly/autism syndrome
Genes: PTEN

## Aphakia, congenital primary
OMIM mapping confirmed by DO. [SN]. (Human Disease Ontology, DOID_11367)
Genes: FOXE3

## delta Thalassemia
Genes: HBD

## Anti-plasmin deficiency, congenital
Genes: SERPINF2

## Hypocalcemia, autosomal dominant 1
Genes: CASR

## Ehlers-Danlos syndrome, type 7B
Genes: COL1A2

## Sandhoff disease, juvenile type
Genes: HEXB

## Phosphoribosylpyrophosphate synthetase superactivity
Phosphoribosylpyrophosphate (PRPP) synthetase superactivity is an X-linked disorder of purine metabolism associated with hyperuricemia and hyperuricosuria, and comprising two forms: an early-onset severe form characterized by gout, urolithiasis, and neurodevelopmental anomalies, and a mild late-onset form with no neurologic involvement. (Orphanet Rare Disease Ontology, Orphanet_3222)
Genes: PRPS1

## Tooth agenesis, selective, X-linked, 1
Genes: EDA

## Mental retardation, autosomal recessive 42
Genes: PGAP1

## Enhanced s-cone syndrome
Goldmann-Favre syndrome (GFS) is a vitreoretinal dystrophy characterized by early onset of night blindness, reduced bilateral visual acuity, and typical fundus findings (progressive pigmentary degenerative changes, macular edema, retinoschisis). (Orphanet Rare Disease Ontology, Orphanet_53540)
Genes: NR2E3

## Peroxisome biogenesis disorder 11B
Genes: PEX13

## Fetal hemoglobin quantitative trait locus 1
Genes: HBG1, HBG2

## Chitotriosidase deficiency
Genes: CHIT1

## Metaphyseal chondrodysplasia, Jansen type
Genes: PTH1R

## Frasier syndrome
OMIM mapping confirmed by DO. [SN]. (Human Disease Ontology, DOID_0050438)
Genes: WT1

## Cone-rod dystrophy 11
Genes: RAX2

## Bardet-Biedl syndrome 5
Genes: BBS5

## Hepatic venoocclusive disease with immunodeficiency
Genes: SP110

## Ectopia lentis, isolated, autosomal dominant
Genes: FBN1

## Dentinogenesis imperfecta - Shield's type II
Genes: DSPP

## Zonular pulverulent cataract 3
Genes: GJA3

## Hereditary motor and sensory neuropathy with optic atrophy
Genes: MFN2

